# Infralimbic area, layer 2

Organism: Mus musculus (genes given as human orthologs)
Source: Harmonizome dataset Allen Brain Atlas Adult Mouse Brain Tissue Gene Expression Profiles
Set type: tissue
Association: gene-tissue associations by differential expression of gene across tissues
Measurement: gene expression by in situ hybridization

High expression (1541):
GOLGA4, LYZL1, TREM1, RBM22, CR2, TRMT10C, BEST1, NCCRP1, SIRPB1, CASP16P, MYOT, ENTPD8, TMEM40, SCHIP1, CDKN3, FZD10, ZNF14, MATCAP1, TMPRSS15, CHAC1, SRSF9, NXPE4, CCDC27, CDKN2A, PROM1,
IGSF1, KRT1, NHLRC3, PPARA, SLC13A2, DEDD, ACOT1, PLPP7, PTPRT, ASB12, SNW1, ZBED5, ETFBKMT, JADE2, NUBPL, ADAMTS13, BMP2K, LRRC66, VPS29, TAS2R31, DPP4, PRSS45P, ZCRB1, C1QTNF6, ASCC3,
EIF5B, MMP21, PEMT, OR56A4, SPACA1, GJB4, RAPSN, ARL14, FIGLA, LAMA4, KCNG2, STON2, HOXA6, PTPN1, NEDD1, NINJ2, ATXN3, GZMH, AMPD1, POLR1H, KLRB1, FTH1, EDN2, MARCHF1, LRP5,
MAGOHB, BBS1, SPATA22, ZNF182, SAG, GDPD4, CBL, FIRRM, MTX2, GRK4, GATC, FAM162B, DUOX1, CLEC1A, OR6B1, ADCK1, SIX6, SEC14L3, ZNHIT2, OR13J1, SOX17, RGS18, GPR160, TAF6L, CYCS,
GK, ZNF839, BRPF3, CCNYL1, DDX3X, RANBP17, KCNK9, SLC26A5, ENC1, GDF2, DNAJC5G, TCEANC, PIERCE1, RB1CC1, YDJC, LRRC38, KLHL32, OIP5, TFPI2, SLC27A3, TDRD5, NUDT15, S100G, LOC100505767, LRCH4,
LIG4, PNPLA5, KCNH6, ZNF786, TPRG1, USP51, RASL12, DDR2, UPF3B, TEKT3, WNT5B, FAM117B, TBK1, QRFPR, TMEM69, CABIN1, TMOD4, TBX22, ZNF524, TDRD6, TPPP2, NBEAL2, STRN4, SNX10, POT1,
POLE4, NUP210L, KRT36, MAP2K2, UBE2W, CCDC175, LIPH, OR52B2, TNFAIP2, AKAP14, SKAP1, GADD45G, CXADR, KANK1, FREM2, FSCN2, CRABP1, NGF, PDLIM1, DGKZ, DTNA, SPATA25, ENDOG, PRRG1, OSBPL11,
ITGA2B, VAC14, CDH16, RHOF, DUSP22, NEU4, VAMP4, CHMP6, LARGE2, BAK1, TSPEAR, CATSPERD, S100A8, GLMN, GPRC6A, ZFAND5, OR10A2, COX15, PLAU, TMEM240, TAS2R10, SHISA5, GXYLT1, ANKRD17, GUCY1B1,
GPAT3, AP1M2, FCER1G, PUS10, PADI4, AMBP, HOXB4, DLX4, PPP1R3F, TMEM114, TRIM47, TECPR2, FAM47A, CCL1, MYCBP, TPH1, CHAC2, MTR, GUF1, LYZL4, IFT52, TCHP, H3C15, MOV10L1, SLC25A41,
DSG1, HFM1, INTS15, SLC7A7, YY1, SFRP4, TMEM54, CLEC7A, MEI4, HTR7, METAP1, INTS2, CST6, HELT, CRY1, RORC, LOC730159, ALAS2, KRTAP15-1, STMND1, SNAPC2, STRA13, GDF15, AKNA, TNFSF4,
C9orf40, BPIFA2, C1orf162, PPP1R35, PTPN21, GKN2, SERPINA12, IFI16, RASEF, DNMT3L, OR7C1, PRDM1, NLGN1, TBX2, ACOT4, RAB44, SIX5, ASB10, ADAM33, ZNF420, GADL1, TFR2, TNN, UXT, BCORL1,
ALKBH1, TEX55, OSGEPL1, FER1L5, ERI1, GPR183, UBQLN3, GCAT, LOXL4, NR0B2, NPC1L1, VAMP5, FAM3C, PRSS12, FBXL7, CASP4, LYPD5, STAT2, CTTNBP2NL, C18ORF21, ANKEF1, MGME1, TRAPPC3L, ADGRB1, NHLRC2,
CCL5, UBN1, IPO5, IFNGR2, B3GNT4, SMOC2, FAM50A, CD70, EEF1AKMT2, CDH13, ZNF729, C2CD4C, LRMDA, CYP27B1, CIB4, NEUROG2, MED22, DHRS9, MCTP1, TRAPPC6A, SH2D6, ADGRD1, GSTM1, HAS2, OR4C45,
PGGHG, ADAD2, MSLN, SETDB2, OR52L1, OR1L8, ABI1, ALDH3A1, GLI2, IFIT1, GLG1, SAMD12, NCAM2, SYDE2, PCDHGA11, RHOH, KBTBD12, CD40LG, AGBL3, SCGB3A1, L3HYPDH, TERB2, ELP4, HOXC9, MRNIP,
EXD2, SHC4, CDON, B3GNT3, ATP6V0D1, ZNF496, ARRDC5, RAB8B, ITGB6, MRGPRX3, CENPO, ACYP1, SCGB1A1, MXD1, SNAPC5, ZNF394, RNF7, MED30, USP37, SPTBN1, FCN1, TRIM6, SRD5A1, TMEM202, ZDHHC17,
FBXO47, SELENOV, AIPL1, RAD50, TBC1D8B, PHF13, GABPA, KAT2A, ATP2B3, ERICH3, SCP2D1, GLB1L3, GPR141, PIGX, TUBAL3, SIM1, ATR, SLC45A2, INHBC, UBE2E3, MED9, EMC2, KNTC1, FAM234B, NIF3L1,
PUM1, FUBP3, TM2D2, PHF24, SLC11A1, SCRT2, PLD4, TEX9, DNTT, SLC12A4, IGSF21, IL5, PLA2G1B, CEP15, DOCK8, PTPRS, TTYH1, SLC6A14, LIN54, CGRRF1, WDR25, LIPT1, ZFYVE21, SPMIP3, ZWILCH,
CEACAM20, JPT1, HHATL, FGF4, GEMIN6, TM4SF20, SMCO2, EVC, BCL2A1, PPP3R2, EFCAB6, CD68, DENND1A, MATN2, SH3BGRL3, TMEM181, EXOC3, PPP1R3B, PIN1, TATDN3, RFLNB, FGFBP1, NT5E, LGSN, SRR,
PRND, GABRR1, KCNG3, LMLN, GRK3, PIK3C2A, A3GALT2, LYPLAL1, MCOLN3, NID1, PLEKHA3, CLEC10A, CD84, SLC35A3, HSH2D, FBXO4, ARL13A, ARHGAP42, C4orf17, SLC66A1, RPL7L1, GRIN1, NLRP9, ZNF616, MCM9,
NR2E1, HMOX1, SEMA4B, TPR, TNNC1, OOSP2, COPZ1, PAOX, LPAR1, SMNDC1, TMEM87A, RHAG, DPYD, ARHGEF28, CEP89, CACNA2D1, SSB, AQP8, RNF183, PIH1D1, BICDL2, LRRC30, HECW2, HIVEP1, CALHM5,
C4orf36, CERS3, OR10S1, GBP2, CATSPERB, LDLRAD3, ZBTB34, TMEM126A, TUT4, NPHS1, SLMAP, SLC12A1, H1-3, ARHGAP17, ACTL6A, S100A4, C11orf96, KCNB2, ENDOU, PIK3CG, NUP133, IL11RA, DUSP23, OR2V2, ZNF407,
CDK6, ARSI, KCNK6, PRPF38A, SETDB1, TMEM50A, CXXC1, FAM90A1, OR1I1, TENT4B, MSRB3, KRT71, EFHC2, IRAK4, VPS50, ANGPTL4, GK5, TTC29, C5orf63, ZMYND15, CCDC185, WWOX, SEC61B, NCKAP1L, EXT2,
OSR2, PI4K2B, NDST3, DKK4, MARCHF11, TLX2, TBC1D32, IGSF8, SENP1, ACBD7, SUN3, PRPS1L1, SMC4, ARFIP1, PITPNM2, ZNF43, ARF5, ZFP28, TAAR6, PKP4, LRRC19, SYF2, CPSF1, CPA5, LBR,
CPA4, C6orf163, SLC35D1, ERICH1, ADAM20, GATA1, CFAP58, PLEK, WDR33, TUBGCP2, RIPOR1, FLVCR1, AQP7, DPEP2, GINS1, LCP2, IRF7, NDC80, USP39, PM20D2, CCDC157, CDK1, C6orf15, KIAA0040, UQCC2,
SMPX, TCF15, DDX20, ADH1C, DUSP2, TNIK, RBPMS, RAB11FIP2, BARD1, SYNGAP1, CACNA1S, HIVEP3, FAM229B, TRIP13, NDUFAF8, SUPT6H, LY9, KCTD4, RAC2, SLCO1A2, PLA2G12A, CCDC122, TEX44, DHX9, SPATA16,
TESPA1, SERPINA11, ASIC3, GNAI1, CCR10, ELP5, SSMEM1, ABI2, TAS2R42, BLTP3B, UVSSA, SLITRK1, HUS1B, PMM1, EPPIN, F2RL2, TBC1D14, IQCK, DSC1, CREG2, DNAJB9, RNF169, OGA, MFGE8, BPIFB4,
GPR35, SLC22A2, MYH13, PCSK5, TSSK2, IL20RB, PSMA1, PNRC2, IGBP1, C2orf81, MTFP1, TMEM217, C8G, NFXL1, PKN1, GPR65, GDAP1L1, INTS7, FAR1, RAB12, CCN3, GAREM1, ZNF569, PBK, TMEM63C,
SEC61A2, PRR15L, TMEM127, LCN10, ZSCAN5B, DHX38, SUB1, CES5A, IL36B, SCN3A, UBD, CLPB, CD180, DECR2, FXYD4, NLRP4, BANK1, MAB21L3, SLC9B1, CHST15, SMIM20, BACH2, OTUB2, TARDBP, KLHL34,
CXCL12, PFN4, KCNMB2, SMAD9, SLC22A14, SYT17, CHUK, GHDC, AKAP7, MMP7, HNF1A, KCNH3, LOC100129520, PRPSAP1, RHOT2, ALG5, HMCN1, SASH3, WNT2, TRPM1, PRMT7, KANSL1L, SOX11, CRYBB3, TRMT9B,
PPIL1, RAB1A, MAN2B2, JAK1, SNX18, ATL1, PACS1, CYB561D1, FPR2, XIRP1, NUP188, DEUP1, DDOST, GBP3, TMEM215, CNGA1, CHL1, C1orf185, CDH10, OR14J1, HOXA7, CAMP, ARMC2, TRRAP, EGFL6,
KARS1, HOXD4, TRAF4, CCDC93, CPA6, BTAF1, ZNF697, CD300LF, PTPRN, FTCD, CKLF, FGF21, GABRR2, DUSP6, MYO3A, CYP2C18, KISS1, DMRTA1, CRK, HLTF, SCFD2, MBD4, ARHGAP32, GNB3, GPRC5A,
LAMTOR3, AANAT, CLDN19, NECTIN3, PLCD3, RAB5A, FCRL5, SH2D1A, CSN3, METTL27, DHX35, OR4D6, GHRL, CCDC148, BST1, STEAP3, FTMT, DACT2, IL17RE, CEP170, CCER1, WDR17, ZFP2, SLC6A19, IDS,
POP5, PIWIL2, CCDC146, CALHM4, SLX9, CNTN4, IKZF4, DDX6, KANK3, GIPC2, USP44, NAA40, VPS33A, VWDE, LRRIQ3, CDK13, YOD1, IRGC, NOL4, MED13L, THRA, FOSL2, HSPG2, C11orf91, ALG14,
RAPGEF5, TRAPPC1, FCHO1, SULT6B1, DCLRE1A, HSPA1L, SORL1, ABCA12, LIMS1, EGR2, CARNMT1, CLDN9, PSMA8, INAVA, ZC3HAV1, KRT82, CACNG1, BRINP3, PRRT4, ORMDL1, ABR, NR1H4, FRMD6, MAGEB18, RAB2A,
SPRED1, UTP15, RPE, KIF21B, IL36A, RBM15, CAP2, SLC60A1, CCDC182, TMEM94, UGT2A1, LSS, CCDC191, NEK7, SULT2B1, ANKFN1, RBBP9, RBM19, IL38, NMT1, UGT2B17, RABIF, KIF4A, ADAM7, SLCO4C1,
HP1BP3, TRIM21, ARID3B, LANCL2, PHRF1, CDC26, NMUR2, DNAJC19, PRF1, CLRN1, DCST1, WDR20, CFAP90, GALNT7, CCT6B, UPP2, OR2AG1, CIMIP4, VPS36, SHC2, OSR1, RPRD1A, BTG4, RIMS4, SH3GLB2,
IL17A, GRB2, TCAP, SPAG5, BLVRB, DIO3, EFNA4, SOX14, SERPINA5, CD2AP, NCAPG2, ESYT2, NCOR1, IFT56, FAM120C, MAPK1, KDM5A, EXOC3L4, VSIG4, LAS1L, GNG4, GNGT1, EXOC5, PAPSS1, PPFIBP1,
NELL2, IDO2, SLC2A12, UBTD2, NME6, PALMD, PPP3CB, CSMD1, SUSD5, NR5A1, CIDEA, RAC1, MROH6, ATG5, LGR6, TBXA2R, ARL16, MEFV, TMPRSS11F, CCDC57, CHD5, EQTN, TFAP2E, VEGFD, PINX1,
RBM7, ASAP2, MCL1, ORMDL2, FOXJ2, KRTCAP3, OTULINL, SPTAN1, PCNA, ACVRL1, MIPOL1, COL4A3, FBXO48, VPS26A, BRDT, DIS3L, NOS2, BMP3, LUC7L3, HDAC1, JPH4, GZMA, NEUROD4, TMC1, HAS1,
EHF, HEPHL1, MRPL40, TRIM40, PTPN2, FBH1, ALPK3, KNL1, PPP1R1A, NUP155, ARG2, ZNF354B, FUCA2, LLPH, FBXL14, ATP23, OR4K2, MAP3K10, SLC25A38, KLF11, SLC30A1, RNF145, TMEM107, RUFY4, TPI1,
LMOD3, ZC4H2, USP27X, BRK1, HILPDA, CFAP20DC, PCDHA2, ATP6V0C, EPOP, FAM53C, DRD5, CST7, C1QTNF7, PLPP6, PEDS1, ERCC1, PRP4K, NT5DC2, PPIL4, LDLRAD4, ATOH1, OR1L6, CCT5, OR8D4, PREX1,
TSPAN5, MED24, CDK2, BOLA1, IL5RA, PON3, ATM, PLPP4, ZC3H11D, CALCRL, SHLD2, TECTA, PABPC4L, SRD5A2, HLA-A, ALKBH4, SOX8, SAPCD2, GPR132, EIF1AY, HM13, LRRD1, SLC67A2, CYP21A2, OC90,
RSBN1L, ISY1-RAB43, C9orf43, CTNND2, OR7A17, CLNK, PEX26, TYROBP, TAS1R2, FASTKD3, TREML2, SUCLG2, PPM1H, BDP1, SPMIP9, CDH7, ENPP4, SLC40A1, FXYD5, FOXM1, SLC5A12, MSS51, RASA2, BTRC, TAF12,
GPBAR1, STXBP2, CNNM1, NMB, NSD3, COX7A1, SIGIRR, CA1, PAK1IP1, NECTIN1, CDH17, SNTA1, KIFBP, USHBP1, RBM5, RAB38, TCP1, ACR, CLEC4A, LTK, TMTC3, INTS10, TNFSF8, ELP1, SLC44A2,
PADI1, DPYS, CIMIP5, CSGALNACT1, SEPHS1, FGFR4, VRK1, MIER1, UBE2B, RAB19, WASHC5, TKTL1, TRMT1L, SLC12A6, TMEM102, GUCY1A2, PPIG, FAM32A, PSTPIP2, SPICE1, STEEP1, ZSWIM6, RAB31, ICAM2, MRPL41,
HERC4, MIB1, TSLP, VGLL2, OR2T6, KIAA1549L, RAP2A, GK2, MAPK12, LIMCH1, CEBPE, NEUROG3, RBIS, SLC16A7, OTX1, CLOCK, RER1, DHFR, RIPOR3, ZFP69, WHR1, ATAD2, FBXW7, ACAP2, LIPF,
DUT, PIK3C3, ACSS3, ONECUT2, OAS2, ADAM10, BIVM, ARF3, CHRNA2, TOMM40, VIRMA, MAS1, NLGN2, THRB, POLR1F, CORT, PPP3CC, CTRC, CERCAM, AZIN1, LRRC63, STX11, CPSF4L, ABHD8, ARFGEF1,
PLPP5, CCNJ, RBM45, SLC6A2, STMN2, CTDP1, SYCP2, ZBTB39, C9orf152, MPDZ, NEURL1, OXTR, MORN5, RRAGD, MADD, AMD1, OR4K5, OR6K2, FAM171A1, SLC35D2, CD2BP2, SLC39A10, TBPL1, HPSE, COG3,
HTRA4, VIT, TENT5D, CSNK1G3, SYCP3, PLEKHM3, PTP4A3, SYP, OPCML, PPP1R12A, KCNK18, RAPH1, KCND1, EEPD1, HLX, SLC22A16, SEMA3A, ZDHHC11, NLN, C1QTNF4, ZBTB24, DUSP14, INHBA, INSC, ZBTB26,
TPGS1, FABP4, DDX50, GLT8D2, SLC15A3, KIF2A, INHBE, GRK5, SYT5, USP42, GNL1, MAP4K1, IFT43, TDRD1, METTL24, ATP9A, TNKS2, IRS2, IL4I1, EBPL, PARD6B, COPS7A, ABL2, AP5B1, SLC23A3,
FGFRL1, NIT1, CRYGD, SLC30A10, IL36R, ASB4, SLC9A3, ADAM21, FBXL19, SLC37A2, ABHD16B, CD3D, VIPR1, UCHL3, TCEA3, KALRN, HSP90AB1, GRIA3, SLC12A7, KIF17, RBM10, AURKC, WDR27, BCR, RAB33A,
ATP10B, MAN1A2, RNASE1, DEPDC1B, PKDREJ, PEA15, SKP2, PPWD1, KIF16B, RBFOX2, CHST6, CEP128, MBTPS2, METTL9, SLC43A3, ZSCAN21, SACK1E, RNF138, CCDC120, DIO2, BTG2, VWA5B1, KDM2B, ADORA2B, NEK8,
CYB5A, MPLKIP, CHTF8, TMEM185B, ISLR2, TCF3, SLC49A4, COL6A1, ASF1B, KEL, FOXA3, CYP3A7, TMC2, CRIP1, RALA, S100A5, IYD, MARVELD1, SIAH1, PTHLH, C16orf78, MST1, JAZF1, PKNOX2, SMARCAD1,
DDX19B, PGPEP1, SH2D7, CACNG3, RNF151, SLC41A1, LRRC25, WASF1, CMTM2, TECRL, CNOT11, PPP2R2C, JARID2, MYF5, POU4F3, FBXO21, LOC100132146, UBE2D3, UBR3, FGF23, RTF1, PSAPL1, NBR1, CRAMP1, ESR2,
PTPRO, IL1RAPL1, FGD1, PIGW, LPL, GBGT1, PTGS2, GCNT1, ADGRL3, AMZ1, MMD, SRPK2, CDHR3, EBP, IKZF3, MRAS, TRERF1, GJD4, FOSB, FGF16, SLC35F1, SCARF2, WDR38, LDHC, BCDIN3D,
CHMP1B, HADH, CACFD1, NFYB, ZNF775, CDK9, PTGER2, CHIT1, SLC9A9, TSPAN7, OR4K1, SYN2, PUS3, PPRC1, CEP95, NFKBID, CLIP1, ZWINT, WDR41, ALPK2, TTC38, UBA7, PLPPR4, TEAD4, ZNF266,
YBX3, CCL4, APOF, ZNF503, NWD2, NAPEPLD, MALSU1, ALDOA, SLIT3, WDR47, ACVR2A, SLC26A9, GINS3, PDE1C, DAPP1, NSG2, C20orf141, FGFBP3, CYP39A1, SEBOX, GPR19, KMT2E, CEP57, OTOF, STXBP3,
UGT2A2, HACE1, TBC1D23, C7, CTH, NAA25, ACOT8, SH3TC2, HOXD13, EFCC1, PPT1, NUDT18, SARDH, OBI1, ATXN7L3B, MAP9, H4C16, OPHN1, SORT1, COA3, TPM3, HES1, TSPYL1, UBL4A, DOK3,
SLAIN2, LOC152586, FBLN2, ZFP90, FRY, RGS12, RASAL2, OCIAD2, ARPC3, SLC22A4, LSR, AQR, TTPAL, SV2B, LZTR1, AFG2A, NDUFS6, CHKA, FFAR4, CD300E, RTN4RL2, ANKRD33B, SEMA4A, ZFP62, DMXL2,
SLC35F2, RAB32, SERPINB7, SNTG1, C17orf67, CSPG5, SLURP1, NAGK, TBC1D30, NFATC2IP, PSME4, GPR20, VIPR2, MAGI3, STX2, TRDMT1, NDNF, EVI5, LCN9, OR10W1, RASGEF1A, POLQ, RASA1, ZNF471, PRAG1,
TPPP, SNX7, H2BC7, PIGB, RAD23B, FOXI1, LRRTM4, CDK14, APBB3, FTSJ3, PNLIPRP1, PKN2, CAMK1, ARHGAP39, OVCH2, CABP2, IMP4, TBC1D12, MLIP, DCTN3, APLP1, ARHGEF26, REC114, TNFRSF18, FZD6,
LGALS12, FABP1, MAPK3, ADGRL1, GTSE1, CIB1, SOX5, TMEM231, MXD4, ADAMTS7, WIF1, HCFC2, FAM110D, POLR2J, TIMM44, BRAP

Low expression (92):
DACH1, KATNIP, ALKBH2, IQUB, CAD, NR1I3, UBE2D2, TRIM29, ALS2CL, ST8SIA6, KIF13B, GRK1, P2RX7, TSSK3, SCX, TNNI1, GCA, RHOG, RORA, ELOVL1, COX6B2, NXT2, FKBP7, ZNHIT6, CATSPER1,
GBF1, CCDC70, PGD, COL1A1, TIMP4, TSFM, EML3, PLEKHA8, GAMT, HOXA9, DENND1B, AGMAT, OASL, AP4B1, NXN, RARA, KIF9, RGS10, MTMR2, DNAJC12, XPO4, USH2A, NHS, CLGN, ALX1,
CBLN1, TASL, GUCA2A, IL33, EDN3, EVA1A, SFXN4, VSIG8, ADAMTSL5, SMIM1, WASHC4, NYX, MAD2L2, FGF1, CCDC187, IKZF2, LRPPRC, RABEP2, EIF2S3, CHST3, HES6, FCGBP, TAB1, SOWAHD, EI24,
PDK3, NKIRAS2, MSN, DHRS3, OR11A1, IL6ST, TMEM120B, TMPRSS11A, YIF1B, DPF2, RSPO4, SSTR5, MPZ, SLC43A1, SALL2, RBMS3, FBN2
